# Hypoplastic tricuspid valve

Organism: Homo sapiens
Source: Human Phenotype Ontology gene annotations

Congenital defect characterized by underdevelopment of the tricuspid valve.

Genes with this phenotype in their diseases (2):
- GATA6 (GATA binding protein 6): heart defects, congenital, and other congenital anomalies (OMIM:600001); Pancreatic hypoplasia-diabetes-congenital heart disease syndrome (ORPHA:2255, occasional)
- FBXO22 (F-box protein 22): Tayoun-Maawali syndrome (OMIM:621184, 1/15)

Identifier: HP:0011573
Synonyms: Tricuspid valve hypoplasia; Underdeveloped tricuspid valve
Parent terms: is a Abnormal tricuspid valve morphology
